regulation of fatty acid metabolic process
Homo sapiens, miEAA, miRPathDB GO Biological process mature

microRNAs (9):
hsa-miR-10b-5p, hsa-miR-126-3p, hsa-miR-130a-3p, hsa-miR-138-5p, hsa-miR-22-3p, hsa-miR-27a-5p, hsa-miR-33a-5p, hsa-miR-34a-3p, hsa-miR-3678-5p
